Gene list: TG(20:0/20:4(8Z,11Z,14Z,17Z)/20:5(5Z,8Z,11Z,14Z,17Z))
Species: Homo sapiens
Database: Harmonizome dataset HMDB Metabolites of Enzymes
Link: http://www.hmdb.ca/metabolites/HMDB46149
Set type: metabolite
Association: protein-metabolite associations by manual literature curation
Measurement: association by literature curation

Genes (34):
- APOA1 (apolipoprotein A1)
- APOA4 (apolipoprotein A4)
- APOA5 (apolipoprotein A5)
- APOB (apolipoprotein B)
- APOC3 (apolipoprotein C3)
- APOE (apolipoprotein E)
- CD36 (CD36 molecule (CD36 blood group))
- CEL (carboxyl ester lipase)
- CES1 (carboxylesterase 1)
- CETP (cholesteryl ester transfer protein)
- CPT1A (carnitine palmitoyltransferase 1A)
- CPT1B (carnitine palmitoyltransferase 1B)
- CPT2 (carnitine palmitoyltransferase 2)
- DGAT1 (diacylglycerol O-acyltransferase 1)
- DGAT2 (diacylglycerol O-acyltransferase 2)
- LIPA (lipase A, lysosomal acid type)
- LIPC (lipase C, hepatic type)
- LIPE (lipase E, hormone sensitive type)
- LIPF (lipase F, gastric type)
- LIPG (lipase G, endothelial type)
- LPL (lipoprotein lipase)
- MGLL (monoglyceride lipase)
- MOGAT1 (monoacylglycerol O-acyltransferase 1)
- MOGAT2 (monoacylglycerol O-acyltransferase 2)
- MOGAT3 (monoacylglycerol O-acyltransferase 3)
- MTTP (microsomal triglyceride transfer protein)
- P4HB (prolyl 4-hydroxylase subunit beta)
- PLB1 (phospholipase B1)
- PNLIP (pancreatic lipase)
- PNLIPRP1 (pancreatic lipase related protein 1)
- PNLIPRP2 (pancreatic lipase related protein 2 (gene/pseudogene))
- PNPLA3 (patatin like domain 3, 1-acylglycerol-3-phosphate O-acyltransferase)
- PNPLA4 (patatin like domain 4, phospholipase and triacylglycerol lipase)
- SLC27A1 (solute carrier family 27 member 1)
